Organism: Danio rerio
Source: Alliance of Genome Resources disease annotations
Evidence codes: IEA electronic annotation

Associated genes (21):
- epoa (erythropoietin a): implicated via orthology, IEA based on EPO (Hsa)
- hgfb (hepatocyte growth factor b): implicated via orthology, IEA based on HGF (Hsa)
- ptgis (prostaglandin I2 (prostacyclin) synthase): implicated via orthology, IEA based on PTGIS (Hsa), Ptgis (Rno)
- hif1aa (hypoxia inducible factor 1 subunit alpha a): marker via orthology, IEA based on Hif1a (Rno)
- fgfr1b (fibroblast growth factor receptor 1b): marker via orthology, IEA based on Fgfr1 (Rno)
- vegfab (vascular endothelial growth factor Ab): implicated via orthology, IEA based on Vegfa (Rno)
- vegfaa (vascular endothelial growth factor Aa): implicated via orthology, IEA based on Vegfa (Rno)
- hgfa (hepatocyte growth factor a): implicated via orthology, IEA based on HGF (Hsa)
- cxcl8b.3 (C-X-C motif chemokine ligand 8b, tandem duplicate 3): marker via orthology, IEA based on PPBP (Hsa)
- itgam.2 (integrin, alpha M (complement component 3 receptor 3 subunit), tandem duplicate 2): marker via orthology, IEA based on ITGAM (Hsa)
- csf3b (colony stimulating factor 3 (granulocyte) b): implicated via orthology, IEA based on CSF3 (Hsa)
- hif1ab (hypoxia inducible factor 1 subunit alpha b): marker via orthology, IEA based on Hif1a (Rno)
- fli1rs (Fli-1 proto-oncogene, ETS transcription factor-related sequence): implicated via orthology, IEA based on ETV2 (Hsa)
- dll4 (delta like canonical Notch ligand 4): implicated via orthology, IEA based on DLL4 (Hsa)
- cs (citrate synthase): implicated via orthology, IEA based on Cs (Rno)
- si:ch211-217a12.1 (si:ch211-217a12.1): marker via orthology, IEA based on Gpt (Rno)
- hmox1a (heme oxygenase 1a): implicated via orthology, IEA based on Hmox1 (Rno)
- csf3a (colony stimulating factor 3 (granulocyte) a): implicated via orthology, IEA based on CSF3 (Hsa)
- epob (erythropoietin b): implicated via orthology, IEA based on EPO (Hsa)
- fgfr1a (fibroblast growth factor receptor 1a): marker via orthology, IEA based on Fgfr1 (Rno)
- gpt (glutamic--pyruvic transaminase): marker via orthology, IEA based on Gpt (Rno)

Disease: limb ischemia
An ischemia that is characterized by low blood supply to tissues in the limb due to interruption in the arterial blood supply.
Identifier: DOID:0050852
Parent terms: is a ischemia
